# periarthritis

Organism: Homo sapiens
Source: Harmonizome dataset DISEASES Text-mining Gene-Disease Association Evidence Scores
Set type: disease
Association: gene-disease associations from automated text-mining of biomedical literature
Measurement: association by text-mining

Genes (19):
- CA10 (carbonic anhydrase 10 (inactive))
- TRIM47 (tripartite motif containing 47)
- LIF (LIF interleukin 6 family cytokine)
- CCL20 (C-C motif chemokine ligand 20)
- ANKH (ANKH inorganic pyrophosphate transport regulator)
- EHF (ETS homologous factor)
- B2M (beta-2-microglobulin)
- ALPG (alkaline phosphatase, germ cell)
- ALPP (alkaline phosphatase, placental)
- ALPL (alkaline phosphatase, biomineralization associated)
- APCS (amyloid P component, serum)
- SPTA1 (spectrin alpha, erythrocytic 1)
- COL2A1 (collagen type II alpha 1 chain)
- PHB2 (prohibitin 2)
- HTR3A (5-hydroxytryptamine receptor 3A)
- HLA-A (major histocompatibility complex, class I, A)
- HP (haptoglobin)
- HPR (haptoglobin-related protein)
- POMC (proopiomelanocortin)
